Organism: Xenopus tropicalis
Source: Gene Ontology annotations
Aspect: biological process
Evidence codes: IBA biological aspect of ancestor

Genes annotated directly (1):
- dld (dihydrolipoamide dehydrogenase): involved in, IBA

Further genes annotated to more specific terms (31):
aldoa, aldob, aldoc, bpgm, dlat, eno1, eno3, eno4, gapdh, gck, gpi, hk1, hk3, hkdc1, hkdc1l, ldha, ldhb, LOC100492955, LOC100493823, pdha1, pdhb, pdhx, pfkm, pfkp, pgam1,
pgam2, pgk1, pklr, pkm, tpi1, uevld

GO term: pyruvate metabolic process
The chemical reactions and pathways involving pyruvate, 2-oxopropanoate.
Identifier: GO:0006090
Synonyms: pyruvate metabolism
Parent terms: is a monocarboxylic acid metabolic process
Child terms with annotated genes: pyruvate decarboxylation to acetyl-CoA (4); glycolytic process (24); pyruvate catabolic process (3)
